Organism: Drosophila melanogaster
Source: Alliance of Genome Resources curated wild-type expression

Genes expressed here (1):
- T48 (Transcript 48): (embryonic stage 14, RNA in situ) PMID:1979146

Structure: abdominal segment 8 anterior compartment
Any embryonic segment anterior compartment (FBbt:00111533) that is part of some abdominal segment 8 (FBbt:00000029).
Identifier: FBbt:00007622
Parent terms: is a embryonic segment anterior compartment; part of abdominal segment 8; part of parasegment 13
